# calcium ion binding

Organism: Dictyostelium discoideum
Source: Gene Ontology annotations
Aspect: molecular function
Evidence codes: IBA biological aspect of ancestor; IDA direct assay; IEA electronic annotation; IMP mutant phenotype; ISS sequence or structural similarity; TAS traceable author statement

Binding to a calcium ion (Ca2+).

Genes annotated directly (33):
- cbpM (NCS-1/frequenin-related protein): enables, IEA; IBA; ISS PMID:15606490
- cnrF (EF-hand domain-containing protein): enables, IMP (directly positively regulates GTPase activator activity) PMID:24335649; IEA
- cad3 (hypothetical protein): enables, ISS; IBA
- mlcB (myoB light chain): enables, IDA PMID:16415352; IEA
- CBP2 (calcium-binding protein): enables, IDA PMID:8612752; IEA
- DDB_G0282055 (C2 domain-containing protein): enables, TAS PMID:36524124
- abpB (34 kDa actin-binding protein): enables, IDA PMID:8436589
- cbpE (calcium-binding protein): enables, IDA PMID:14706075; IEA
- iplA (Ca2+ channel): enables, IMP PMID:22375061
- patA (P-type ATPase): enables, TAS PMID:7499325
- ncsA (NCS-1/frequenin-related protein): enables, IDA PMID:15606490; IEA; IBA
- cbpH (calcium-binding protein): enables, IDA PMID:14706075; IEA
- cbpG (calcium-binding protein): enables, IDA PMID:14706075; IEA
- cadA (calcium-dependent cell adhesion molecule-1): enables, IDA PMID:17057715; IDA PMID:8227052; IBA
- abpA (actin binding protein A): enables, IDA PMID:8486739; IEA
- nxnB (annexin I): enables, IEA; ISS PMID:16762449
- cbpC (calcium-binding protein): enables, IDA PMID:14706075; IDA PMID:15769592; IDA PMID:9883904; IEA
- cbpL (NCS-1/frequenin-related protein): enables, IEA; IBA; ISS PMID:15606490
- mcfO (EF-hand domain-containing protein): enables, IEA; ISS; ISS PMID:17442478
- pefB (penta EF hand calcium binding protein): enables, IDA PMID:11927596; IEA
- cbpD1 (calcium-binding protein): enables, IDA PMID:10771103; IDA PMID:15606490; IEA
- cbpK (NCS-1/frequenin-related protein): enables, IEA; IBA; ISS PMID:15606490
- crtA (hypothetical protein): enables, TAS PMID:11726513; IEA; IBA
- cbpF (calcium-binding protein): enables, IDA PMID:14706075; IEA
- pefA (penta EF hand calcium binding protein): enables, IDA PMID:11927596; IEA
- cnxA (hypothetical protein): enables, TAS PMID:11726513; IEA; IBA
- cbpA (calcium-binding protein): enables, IDA PMID:15606490; IDA PMID:7729526; IEA
- cbpD2 (calcium-binding protein): enables, IDA PMID:10771103; IDA PMID:14706075; IEA
- cbpJ (NCS-1/frequenin-related protein): enables, IDA PMID:15606490; IEA; IBA
- DDB_G0286429 (hypothetical protein): enables, TAS PMID:32258880
- mlcD (hypothetical protein): enables, IDA PMID:12826013; IEA; IBA
- sevA (hypothetical protein): enables, IDA PMID:1591239
- calA (hypothetical protein): enables, IDA PMID:15606490; IDA PMID:6243626; IDA PMID:6667031; IEA; 1 more

Genes annotated directly: enables, IEA (63):
- fimA (actin binding protein)
- DDB_G0283645 (calcium-binding EF-hand domain-containing protein)
- DDB_G0282233 (hypothetical protein)
- DDB_G0282977 (hypothetical protein)
- DDB_G0270700 (hypothetical protein)
- DDB_G0268754 (glycoside hydrolase family 47 protein)
- cblA-1 (EF-hand-like domain-containing protein)
- cbpP (calcium-binding protein)
- mlcE (essential myosin light chain)
- noxC (flavocytochrome b large subunit)
- DDB_G0270902 (hypothetical protein)
- DDB_G0287201 (hypothetical protein)
- cnbA (CaM-dependent protein phosphatase, regulatory subunit)
- DDB_G0273723 (calcium-binding EF-hand domain-containing protein)
- DDB_G0288955 (hypothetical protein)
- sibA (integrin beta A-like protein)
- DDB_G0275421 (hypothetical protein)
- DDB_G0280235 (DUF1682 family protein)
- DDB_G0295485 (EGF-like domain-containing protein)
- cafA (hypothetical protein)
- DDB_G0274779 (hypothetical protein)
- DDB_G0284391 (glycoside hydrolase family 47 protein)
- nxnA (annexin VII)
- pldB (phospholipase D1)
- DDB_G0278809 (centrosomal protein 148 kDa)
- DDB_G0287601 (hypothetical protein)
- DDB_G0284395 (glycoside hydrolase family 47 protein)
- mcfC (EF-hand domain-containing protein)
- DDB_G0279813 (hypothetical protein)
- mcfB (EF-hand domain-containing protein)
- DDB_G0276483 (hypothetical protein)
- DDB_G0269636 (EF-hand domain-containing protein)
- plc (phosphoinositide-specific phospholipase C)
- DDB_G0272434 (hypothetical protein)
- DDB_G0277245 (serine/threonine dehydratase)
- DDB_G0278613 (EGF-like domain-containing protein)
- DDB_G0286953 (hypothetical protein)
- DDB_G0291336 (hypothetical protein)
- DDB_G0277051 (glycoside hydrolase family 47 protein)
- cbpI (EF-hand domain-containing protein)
- DDB_G0272130 (recoverin family protein)
- cnbB (calcium-binding EF-hand domain-containing protein)
- DDB_G0286595 (hypothetical protein)
- DDB_G0273205 (calcium-binding EF-hand domain-containing protein)
- DDB_G0279681 (calcium-binding EF-hand domain-containing protein)
- mlcR (Regulatory myosin light chain)
- amyA (hypothetical protein)
- DDB_G0268848 (hypothetical protein)
- DDB_G0282337 (hypothetical protein)
- gpt1 (hypothetical protein)
- hbx5-2 (homeodomain containing protein)
- DDB_G0289105 (two-pore calcium channel protein 2)
- DDB_G0290197 (calcium-binding EF-hand domain-containing protein)
- DDB_G0295717 (RabGAP/TBC domain-containing protein)
- hbx5-1 (homeodomain containing protein)
- cblA-2 (EF-hand-like domain-containing protein)
- DDB_G0284393 (glycoside hydrolase family 47 protein)
- DDB_G0292918 (glycoside hydrolase family 47 protein)
- DDB_G0268816 (hypothetical protein)
- DDB_G0290035 (hypothetical protein)
- DDB_G0287325 (hypothetical protein)
- DDB_G0272999 (polycystin-2-like protein)
- gemA (Ras-related GTPase)

Genes annotated directly: enables, IEA; IBA (11):
- calB (calmodulin-like protein)
- cbpB (calcium-binding protein)
- cenA (hypothetical protein)
- cenB (hypothetical protein)
- DDB_G0274357 (NCS-1/frequenin-related protein)
- DDB_G0274781 (NCS-1/frequenin-related protein)
- DDB_G0285265 (calcium-binding EF-hand domain-containing protein)
- DDB_G0287825 (hypothetical protein)
- DDB_G0289563 (calcium-binding EF-hand domain-containing protein)
- DDB_G0289571 (hypothetical protein)
- DDB_G0291810 (hypothetical protein)

Genes annotated directly: enables, IBA (6):
DDB_G0269546 cad2 DDB_G0275869 DDB_G0282861 DDB_G0272785 DDB_G0282853

Identifier: GO:0005509
Parent terms: is a metal ion binding
